Organism: Homo sapiens
Source: Enrichr library Cancer Cell Line Encyclopedia
Set type: genes highly expressed in a cancer cell line relative to other lines
Resource: https://portals.broadinstitute.org/ccle/home

Genes (125):
- GSDMC (gasdermin C)
- CCDC85B (coiled-coil domain containing 85B)
- MMRN1 (multimerin 1)
- GIMAP6 (GTPase, IMAP family member 6)
- ROBO3 (roundabout guidance receptor 3)
- UTP25 (UTP25 small subunit processome component)
- CALCRL (calcitonin receptor like receptor)
- TCP11 (t-complex 11)
- RGS4 (regulator of G protein signaling 4)
- RPL10 (ribosomal protein L10)
- RAD21L1 (RAD21 cohesin complex component like 1)
- ITGA10 (integrin subunit alpha 10)
- MPP4 (MAGUK p55 scaffold protein 4)
- BATF2 (basic leucine zipper ATF-like transcription factor 2)
- SNX12 (sorting nexin 12)
- PECAM1 (platelet and endothelial cell adhesion molecule 1)
- ROBO4 (roundabout guidance receptor 4)
- CCDC85C (coiled-coil domain containing 85C)
- CUBN (cubilin)
- TMEM237 (transmembrane protein 237)
- ZNF438 (zinc finger protein 438)
- EOMES (eomesodermin)
- VPS50 (VPS50 subunit of EARP/GARPII complex)
- DNAJC27-AS1 (DNAJC27 antisense RNA 1)
- CD93 (CD93 molecule)
- ACTL8 (actin like 8)
- GIMAP4 (GTPase, IMAP family member 4)
- HEY1 (hes related family bHLH transcription factor with YRPW motif 1)
- CCDC68 (coiled-coil domain containing 68)
- CASS4 (Cas scaffold protein family member 4)
- LINC00471 (long independently transcribed non-coding RNA 471)
- TLL1 (tolloid like 1)
- SNRK (SNF related kinase)
- CLDN11 (claudin 11)
- CHIC1 (cysteine rich hydrophobic domain 1)
- LOC100507525
- MMRN2 (multimerin 2)
- WIF1 (Wnt inhibitory factor 1)
- NAGS (N-acetylglutamate synthase)
- FAM124B (family with sequence similarity 124 member B)
- PALMD (palmdelphin)
- ANGPT2 (angiopoietin 2)
- PLEKHG5 (pleckstrin homology and RhoGEF domain containing G5)
- KDR (kinase insert domain receptor)
- PLCD4 (phospholipase C delta 4)
- OSCAR (osteoclast associated Ig-like receptor)
- PCDH12 (protocadherin 12)
- LOC100507392
- CLDN16 (claudin 16)
- KLHL4 (kelch like family member 4)
- STEAP1B (STEAP family member 1B)
- TNFSF18 (TNF superfamily member 18)
- LOC100507563
- CCDC190 (coiled-coil domain containing 190)
- LOC541472
- TEK (TEK receptor tyrosine kinase)
- SLC24A1 (solute carrier family 24 member 1)
- TBC1D25 (TBC1 domain family member 25)
- S1PR1 (sphingosine-1-phosphate receptor 1)
- GPR4 (G protein-coupled receptor 4)
- SOX7 (SRY-box transcription factor 7)
- NOS3 (nitric oxide synthase 3)
- CLEC12B (C-type lectin domain family 12 member B)
- GIMAP1 (GTPase, IMAP family member 1)
- GBX2 (gastrulation brain homeobox 2)
- FLT1 (fms related receptor tyrosine kinase 1)
- SNX29 (sorting nexin 29)
- SNHG11 (small nucleolar RNA host gene 11)
- TMEM35A (transmembrane protein 35A)
- STK40 (serine/threonine kinase 40)
- C8orf58 (chromosome 8 open reading frame 58)
- LRRC70 (leucine rich repeat containing 70)
- PPM1J (protein phosphatase, Mg2+/Mn2+ dependent 1J)
- TMEM88 (transmembrane protein 88)
- CLEC1A (C-type lectin domain family 1 member A)
- SMIM2-AS1 (SMIM2 antisense RNA 1)
- PGLYRP3 (peptidoglycan recognition protein 3)
- CLEC2B (C-type lectin domain family 2 member B)
- TIE1 (tyrosine kinase with immunoglobulin like and EGF like domains 1)
- POMGNT1 (protein O-linked mannose N-acetylglucosaminyltransferase 1 (beta 1,2-))
- MERTK (MER proto-oncogene, tyrosine kinase)
- TECPR1 (tectonin beta-propeller repeat containing 1)
- MIR497HG (mir-497-195 cluster host gene)
- EDN3 (endothelin 3)
- FAM107A (family with sequence similarity 107 member A)
- ICAM2 (intercellular adhesion molecule 2)
- CASP12 (caspase 12 (gene/pseudogene))
- LOC643733
- CXCL6 (C-X-C motif chemokine ligand 6)
- SCARF1 (scavenger receptor class F member 1)
- FTCDNL1 (formiminotransferase cyclodeaminase N-terminal like)
- TNIP3 (TNFAIP3 interacting protein 3)
- ARHGAP24 (Rho GTPase activating protein 24)
- PPM1F (protein phosphatase, Mg2+/Mn2+ dependent 1F)
- SUGT1P1 (SUGT1 pseudogene 1)
- BCAR1 (BCAR1 scaffold protein, Cas family member)
- ECSCR (endothelial cell surface expressed chemotaxis and apoptosis regulator)
- BCL6B (BCL6B transcription repressor)
- ACOX2 (acyl-CoA oxidase 2)
- FAM99B (family with sequence similarity 99 member B)
- RASIP1 (Ras interacting protein 1)
- LOC100130938
- EGFL7 (EGF like domain multiple 7)
- COPS6 (COP9 signalosome subunit 6)
- ESAM (endothelial cell adhesion molecule)
- IL1A (interleukin 1 alpha)
- LOC100505644
- VSTM1 (V-set and transmembrane domain containing 1)
- MYCT1 (MYC target 1)
- CCNB3 (cyclin B3)
- FRY (FRY microtubule binding protein)
- MYOZ2 (myozenin 2)
- DRP2 (dystrophin related protein 2)
- SERPIND1 (serpin family D member 1)
- CCM2L (CCM2 like scaffold protein)
- ADTRP (androgen dependent TFPI regulating protein)
- EBNA1BP2 (EBNA1 binding protein 2)
- SUSD5 (sushi domain containing 5)
- LOC100505668
- CDC14A (cell division cycle 14A)
- HTR1D (5-hydroxytryptamine receptor 1D)
- TMEM39B (transmembrane protein 39B)
- CDH5 (cadherin 5)
- CCDC178 (coiled-coil domain containing 178)
- APLN (apelin)

Gene list: TYKNU OVARY
